GO term: peroxisome signal sequence receptor activity
Species: Sus scrofa
Database: Gene Ontology annotations
Description: Binding to a peroxisomal targeting sequence, a short stretch of amino acids found in a protein that acts as a signal to localize the protein to the peroxisome.
Identifier: GO:0000268
Synonyms: PTS receptor
Parent terms: is a signal sequence receptor activity
Aspect: molecular function
Evidence codes: IEA electronic annotation

Genes annotated directly (2):
- PEX7 (peroxisomal biogenesis factor 7): enables, IEA
- PEX19 (peroxisomal biogenesis factor 19): enables, IEA
